Organism: Homo sapiens
Source: miEAA, GO Annotations indirect mature

microRNAs (55):
hsa-miR-125b-2-3p, hsa-miR-1271-5p, hsa-miR-1294, hsa-miR-130b-5p, hsa-miR-141-5p, hsa-miR-148a-5p, hsa-miR-183-5p, hsa-miR-2053, hsa-miR-218-5p, hsa-miR-26b-5p, hsa-miR-27b-3p, hsa-miR-3123, hsa-miR-3149, hsa-miR-3183, hsa-miR-335-5p, hsa-miR-3672, hsa-miR-377-5p, hsa-miR-411-5p, hsa-miR-423-5p, hsa-miR-4291, hsa-miR-4303, hsa-miR-4310, hsa-miR-4517, hsa-miR-452-3p, hsa-miR-4710,
hsa-miR-4723-3p, hsa-miR-4735-5p, hsa-miR-4753-3p, hsa-miR-4762-3p, hsa-miR-4768-5p, hsa-miR-4775, hsa-miR-486-3p, hsa-miR-502-5p, hsa-miR-556-5p, hsa-miR-590-3p, hsa-miR-6086, hsa-miR-655-5p, hsa-miR-6769b-3p, hsa-miR-6780a-3p, hsa-miR-6793-3p, hsa-miR-6807-5p, hsa-miR-6809-3p, hsa-miR-6817-3p, hsa-miR-6833-3p, hsa-miR-6864-3p, hsa-miR-6873-3p, hsa-miR-6881-3p, hsa-miR-7110-3p, hsa-miR-7111-3p, hsa-miR-7157-5p,
hsa-miR-7854-3p, hsa-miR-877-5p, hsa-miR-92a-3p, hsa-miR-944, hsa-miR-96-5p

microRNA set: negative regulation of peptidase activity (GO:0010466)
